Organism: Homo sapiens
Source: Harmonizome dataset GO Biological Process Annotations 2025
Set type: biological process
Association: gene-biological process associations from curated gene annotations
Measurement: association by literature curation

Genes (20):
CAV3 CDH2 CSRP3 CTNNB1 JUP LHFPL5 PECAM1 PIEZO1 PIEZO2 PKD1 PKD1L1 PKD1L2 PKD1L3 PKD2L1 PKD2L2 PKDREJ PRKD2 PTK2 TCAP TTR

Gene set: detection of mechanical stimulus
The series of events by which a mechanical stimulus is received and converted into a molecular signal. (Gene Ontology, GO_0050982)
Link: http://amigo.geneontology.org/amigo/term/GO:0050982
